hsa-miR-383
Homo sapiens, Harmonizome dataset TargetScan Predicted Nonconserved microRNA Targets

microRNA 383. microRNAs (miRNAs) are short (20-24 nt) non-coding RNAs that are involved in post-transcriptional regulation of gene expression in multicellular organisms by affecting both the stability and translation of mRNAs. miRNAs are transcribed by RNA polymerase II as part of capped and polyadenylated primary transcripts (pri-miRNAs) that can be either protein-coding or non-coding. The primary transcript is cleaved by the Drosha ribonuclease III enzyme to produce an approximately 70-nt stem-loop precursor miRNA (pre-miRNA), which is further cleaved by the cytoplasmic Dicer ribonuclease to generate the mature miRNA and antisense miRNA star (miRNA*) products. The mature miRNA is incorporated into a RNA-induced silencing complex (RISC), which recognizes target mRNAs through imperfect base pairing with the miRNA and most commonly results in translational inhibition or destabilization of the target mRNA. The RefSeq represents the predicted microRNA stem-loop. [provided by RefSeq, Sep 2009] (NCBI Entrez Gene Database, 494332)

Link: http://www.targetscan.org/cgi-bin/targetscan/vert_70/targetscan.cgi?mirg=hsa-miR-383
Set type: microRNA
Association: target gene-microRNA associations predicted using nonconserved miRNA seed sequences
Measurement: association by computational motif search

Genes (257):
C10orf71, PADI1, GALNT13, RHAG, SRSF2, AKR1B15, AKR1B10, NR3C1, RAD51AP1, MTUS1, CTNNAL1, MCUR1, DDX21, HACD2, RASSF8, TRIM37, SPP2, KANSL2, TIMM8A, PATZ1, EXO1, MALL, TBCK, PIP4K2C, PATE4,
CAPNS2, PGBDF, MEST, WNK4, RNF141, UBR7, DISC1, GPD1L, KIF5B, ATR, AMBRA1, TNFSF13, PPP6R2, LILRA6, RAB3IP, OTX2, NXPH1, RCBTB2, IL12A, KANK2, FGF19, ABT1, NGLY1, WNT16, CAPS2,
ZFTRAF1, TNFSF12-TNFSF13, SLMAP, AGA, IQCJ, DMRTB1, MREG, TRIM22, HCAR1, SC5D, UPF3B, CAMK2D, PURB, SARAF, SASS6, ADSS2, TOP2A, TUBA1A, GATA6, RBM39, GFPT2, ZNF410, FUNDC2, MFSD1, VPS35,
CD28, GALNT11, TRIM9, GEMIN5, OPN3, DSCR4, FGF9, SLC67A2, ARNT, ZXDB, THAP1, PFN2, MUC5B, EPG5, NCAM2, SLC35D2, LYSET, ERG28, GCNT4, CCDC141, TMEM154, MTMR6, LRRTM3, MESD, FXYD4,
TJP2, SLC10A4, HUS1, DZIP1L, ZNF451, SLC13A3, OPRM1, DHRS13, POT1, PGD, E2F7, PYCARD, DNAJB14, HDAC9, WBP2, HHLA2, PCM1, MBP, PLAC1, ZEB2, MOB3B, TBC1D1, C11orf87, CPNE3, SEPSECS,
LYPD5, CLDN11, RAP2A, ZSCAN23, AFDN, RHOBTB1, TRMT1L, SRSF8, CNTN3, CYP27B1, PDE4B, MEAF6, SYF2, FAM120B, TBC1D28, STRAP, MFN1, AFAP1L1, FUT1, ADGRL3, HDDC3, PDCD2, ADAM12, CHST10, PGAM5,
UBE2N, SUFU, KNG1, SLC25A40, ZNF37A, ZNF681, GJA5, IL17A, PGAP6, PKHD1, JRKL, MS4A3, TMEM87A, ZSCAN2, PARG, CISD2, ZXDA, HTR2A, CSPG5, ELL2, CSRNP2, RETREG1, C2orf72, TAF9B, ABCC11,
WNT2, TENM2, ANKRD42, ZFP41, NQO1, SOFU1, MXRA7, IGSF1, PEX13, STK26, CCDC15, AZI2, PARP2, KCNAB1, SMIM15, RPS6KC1, NID2, SACS, CTSF, DTHD1, SOX13, ITPK1, SAP30L, FBLN1, DIO1,
TEX36, RAD52, COL15A1, VPS37A, SPPL2B, ZC2HC1A, KCNE4, MYOCD, AKAP10, LGR4, MAPKAP1, FBXO8, TRIM44, SLC25A26, ZNF792, CCNT2, ITPRID1, GYPA, EYS, SLC2A13, KICS2, TAF1, CCDC3, DIAPH3, VTCN1,
CDC42SE2, RAG2, UBL4B, GOSR2, GDE1, HRH4, EMB, TICAM2, TMED7-TICAM2, RUNDC1, AS3MT, IKZF1, KRTAP1-5, PRH2, TECRL, AGO1, SULT2A1, CMTR2, TMEM168, LSM11, VPS13B, ABLIM2, RORC, TMEM212, CNOT4,
CLDN2, SYTL2, CD274, PRUNE2, XRN2, CILK1, ELN
